Organism: Homo sapiens
Source: Harmonizome dataset GO Biological Process Annotations
Set type: biological process
Association: gene-biological process associations from curated gene annotations
Measurement: association by literature curation

Genes (11):
FEZ1 KIF1B LRPPRC MAP1B MAP1S MAPT NECTIN2 RHOT1 RHOT2 UBB UXT

Set: establishment of mitochondrion localization
The directed movement of the mitochondrion to a specific location. (Gene Ontology, GO_0051654)
Link: http://amigo.geneontology.org/amigo/term/GO:0051654
